Gene list: GPR62 IDG GPCR ARCHS4 coexpression
Species: Homo sapiens
Database: Enrichr library ARCHS4 IDG Coexp
Set type: genes whose expression correlates most with the named gene across public RNA-seq samples
Resource: http://amp.pharm.mssm.edu/archs4

Genes (299):
ABAT, ABCA2, ABCG4, AC007279.2, ADARB2, ADORA1, AGAP1, AK5, APBA1, APBB1, APBB2, APC2, APLP1, ARHGAP21, ARHGAP23, ARHGEF4, ARL16, ARNT2, ASIC3, ASPHD1, ASPNAT, ATP1A2, ATP1A3, ATP1B2, ATP2B2,
ATP9A, AUTS2, B3GAT1, B3GAT3P1, BCAS1, BIN1, BOK, BRSK1, BRSK2, C1QL4, CA11, CABP1, CACNG7, CADM3, CADM4, CADPS, CALY, CAMK2A, CAMK2B, CAMK2N1, CARNS1, CASKIN1, CCK, CDK18, CEND1,
CERCAM, CERS1, CFC1, CHADL, CLASP2, CLDN11, CLDND1, CLIP2, CLIP3, CNDP1, CNP, CNTN2, CNTNAP4, COBL, COL28A1, CORO2B, CPLX1, CPLX2, CRYAB, CSRP1, CTD-2561J22.3, CTNND2, CYP4F24P, CYP51A1P2, DAAM2,
DBNDD2, DIPK1C, DIRAS2, DISP2, DLG4, DMRTC1B, DNAJB2, DNAJC6, DNM1, DPY19L1P1, EDIL3, EFHD1, ENPP2, ERMN, ETNPPL, EVI5L, FA2H, FAIM2, FAM131B, FAM168A, FBXO2, FEZ1, FGF1, FMNL2, GABBR1,
GABRD, GAS7, GDF1, GDI1, GFAP, GJC2, GMCL2, GNAO1, GNG7, GPIHBP1, GPR37, GPR37L1, GPRC5B, GRIN1, GRIN2C, GRM3, GRM5, HAPLN2, HCN2, HDAC11, HHATL, HIPK2, HPCAL4, HSPA2, HSPE1P18,
IGSF8, ITPK1, JAKMIP3, JPH3, JPH4, KCNH3, KCNJ10, KCNJ9, KIF1A, KIF5A, KLF2P1, KNDC1, LARP6, LCNL1, LGI3, LGI4, LHPP, LMTK1, LOXL4, LPAR1, LPCAT4, LYNX1, MAP1A, MAP6D1, MAPK4,
MAPK8IP1, MAPK8IP2, MAPT, MARK2P9, MBP, MCF2L, MOBP, MOG, MT3, MTSS2, MTURN, MYRF, NACAD, NACC2, NCAM1, NCDN, NCS1, NDRG2, NDRG4, NECAB1, NFASC, NHLH2, NKX6-2, NNAT, NRXN2,
NTSR2, NXPH3, OLFM1, OPALIN, OSBPL1A, OTUD7A, P2RX5-TAX1BP3, P4HTM, PACS2, PACSIN1, PAIP2B, PAQR4, PAQR6, PAQR8, PBX1, PCDH8, PCDHB13, PCSK1N, PDZD4, PEBP1, PEX5L, PGBD5, PHLDB1, PHYHIP, PITX3,
PKP4, PLCL1, PLEKHB1, PLEKHH1, PLP1, PLXNB3, POU3F2, POU3F4, PPP1R14A, PPP2R2C, PRIMA1, PRR18, PRRT2, PSD, PTGDS, PYGO1, QDPR, QKI, RAB11FIP4, RAB40B, RALGDS, RAPGEF3, RAPGEF4, RAPGEF5, RIMS3,
RNF112, RP11-104C4.6, RP11-215D10.1, RP11-433O3.1, RP11-493E3.1, RP11-74M13.5, RP13-15M17.1, RP13-39P12.2, RP13-685P2.8, RP4-701O16.5, RTN4, RUNDC3A, S100B, SCAMP5, SCD5, SCN2B, SEC14L5, SECISBP2L, SEPTIN4, SEPTIN8, SGTB, SH3GL2, SHISA6, SIK3, SLAIN1,
SLC12A5, SLC17A7, SLC22A17, SLC5A11, SLC8A2, SLCO1A2, SNCB, SNPH, SNRPGP5, SOBP, SORCS2, SORT1, SOX9, SPOCK3, SPTBN4, SRCIN1, STX1A, SULT4A1, SV2A, SV2B, SYN1, SYN2, SYT11, THRA, TMEM130,
TMEM144, TMEM151A, TMEM178A, TMEM235, TMEM278, TMEM59L, TOM1L2, TP53INP2, TPI1P4, TPPP, TRIM2, TRIM9, TSC22D4, TTBK1, TTLL7, TTYH2, TUBB4A, UGT8, VAMP2, VXN, WNT7A, ZCCHC24, ZNF365, ZNF536
